GO term: proline-tRNA ligase activity
Species: Sus scrofa
Database: Gene Ontology annotations
Description: Catalysis of the reaction: ATP + L-proline + tRNA(Pro) = AMP + diphosphate + L-prolyl-tRNA(Pro).
Identifier: GO:0004827
Synonyms: prolyl-tRNA synthetase activity
Parent terms: is a aminoacyl-tRNA ligase activity
Aspect: molecular function
Evidence codes: IBA biological aspect of ancestor; IEA electronic annotation

Genes annotated directly (2):
- EPRS1 (glutamyl-prolyl-tRNA synthetase 1): enables, IEA; IBA
- PARS2 (prolyl-tRNA synthetase 2, mitochondrial): enables, IEA; IBA
